# Cytidylyltransferases (CYTF)

Organism: Drosophila melanogaster
Source: FlyBase gene groups

Members (7):
Cds, CG2100, CG33331, Csas, Pcyt1, Pcyt2, Pect

Identifier: FBgg0001245
Parent terms: subgroup of Nucleotidyltransferases (NUTF)
